ZNF260 (zinc finger protein 260)
Homo sapiens, ChEA3 tissue library, circulatory

Content: genes co-expressed with the factor in samples of this tissue

Co-expressed genes (300):
ZNF737, SYNJ2BP, ZNF195, CEP126, ZFP1, MARCHF7, PIBF1, ICE2, STAU2, AP5M1, ATF2, ZNF761, ANKRD46, SLC10A7, ZNF420, CREB1, ZNF184, BBX, LCORL, TRIP11, ZNF573, GPALPP1, SRP72P2, ZNF93, RPL12P35,
MATR3, ZNF559, SLC18A1, ZRANB2, ZNF33B, CACUL1, PPWD1, GABPA, FBXO22, SPINK5, ZNF28, RPL7P15, TCAIM, GPBP1L1, SMARCAD1, PCMTD1, RPL5P24, RPL9P32, KLHL8, PHF14, ZNF610, THAP9, IFT88, RP11-435F17.1, PRKD3,
QTRT2, RP1-37E16.12, RP11-778D9.4, TRAPPC13, EEF1A1P32, PDS5B, ZNF286A, THUMPD1, AC068522.4, CBR4, CTD-2270N23.1, ZNF626, THOC1, MFSD8, REST, SBNO1, RANBP6, RP11-330L19.1, ZNF484, CCNC, TIA1, ST13P19, ZNF813, FANCM, HSPA4L,
ATG12, HNRNPA1P50, RPS6KB1, AC104651.2, BTF3P10, INSL4, AP000866.1, PPP4R3B, RP11-759L5.2, PEX1, CTDSPL2, ZNF812P, TENT2, RPS3AP25, RP11-734J24.1, ST13P4, OSGEPL1, HDX, ZKSCAN1, SMAD5, SPICE1, ST13P10, ZNF512, RPS26P54, HDAC1P2,
HNRNPA1P25, ATP5MC2P4, RPL5P3, RP11-382J24.2, SIKE1, RP11-29O13.1, PPIAP31, ADGRF5P1, SLF2, RPS7P15, RPL9P30, RPL21P134, ATP5MC2P1, SLC25A5P3, AC073072.7, SKIL, HNRNPA1P39, ZNF709, SRGAP2C, FBXL13, RGPD4, TPT1P5, ST13P5, RBBP4P1, ERCC4,
PTPN2P1, RPL7P11, NNT, RPL15P18, FNDC3A, NEMF, RP11-62H7.2, RBM26, ACTG1P9, NUDT3, GAPDHP24, ABRAXAS1, YTHDC2, RP11-744K17.8, NPAT, PPM1D, GAPDHP2, SINHCAFP1, RP11-280O24.3, RP11-715J22.1, ZMYM1, XRCC6P4, RP11-278C7.1, ATP5F1AP3, RAC1P5,
RNASEK-C17orf49, TTC21B, CACNG2, SYF2P2, SCYL2, RPL29P2, ZNF214, ZC3H11A, RP11-760D2.10, WSCD2, RPL17P43, TASOR, BET1, RP11-195B21.3, ZNF24, CTD-2561J22.2, LDHBP2, KIF2A, FDPSP1, RP11-100N21.1, RPL7P24, MTF2, SOS2, MRPL30P1, BLOC1S5,
CEP290, RP11-560B16.5, ST13P11, ZNF765, HSF2, RP11-407P15.1, BRD7P2, LRRC49, HNRNPA1P1, HSPA8P7, GYG1P3, ZNF678, ZNF644, ZKSCAN8, NFIB, RP11-534L20.4, ZNF564, ARL5A, RPS3AP32, RPS3P6, SUCLA2P1, OR7A5, MOB1A, RAB30, EEF1A1P16,
C11orf58, RPSAP49, RP11-397E7.1, DYDC2, SINHCAFP2, LYPLA1P3, RBBP4P5, ATRX, ZNF254, ANKFN1, ZNF876P, RPS4XP1, YWHAZP5, ACADM, RP11-170M17.2, DPY19L2P4, KRR1, ANKRD26, EIF3E, RP1-40G4P.1, DCP2, CLPX, HNRNPA1P41, GAPDHP38, RP11-665C16.1,
MANEA, MTERF1, ANKRD20A4P, POFUT3, ATP8A2P3, ZNF616, LRRC57, RP11-106M7.4, ZMYM2, VDAC1P11, PHF6, DENND10P1, AP000654.5, RBBP4, PCM1, SKA2P1, HIBCH, CTD-2410N18.1, AF196972.4, RP11-101E3.5, CD46, RP11-571F15.3, SLC6A2, GAPDHP74, CTPS2,
RPL7AP26, RPL36AP26, CAMSAP2, KRT18P37, RPL7P22, RP11-302I18.1, ALDOAP1, TTC3, ARL5B, EIF3LP1, ZRANB3, ELK4, HNRNPA1P30, TM6SF1, RP11-144O23.8, RP11-477G18.2, RP11-392P7.1, CNOT7P1, AP1B1P1, CLIC1P1, OSTCP2, TRIM60P14, RP11-204C16.4, HNRNPA1P58, LIN7C,
HNRNPA1P46, RP11-449L13.2, CFL1P6, TMEM50B, RP11-356M20.2, LRP6, CSNK1A1, TMPRSS15, LAP3P2, KIF5B, RP11-1036F1.1, RPS3AP14, RPL3P12, PSMD12P1, DCAF13P3, ZNF322, DCUN1D4, RP3-467N11.2, ADAM3A, RP11-133K1.1, PRMT8, GIN1, AP002381.2, RP3-455H14.1, GLRX3P2
